Organism: Homo sapiens
Source: Gene Ontology annotations
Aspect: biological process
Evidence codes: IBA biological aspect of ancestor; IDA direct assay; IEA electronic annotation; IMP mutant phenotype; ISS sequence or structural similarity; NAS non-traceable author statement; TAS traceable author statement

Genes annotated directly (15):
- POLH (DNA polymerase eta): involved in, IDA PMID:17563354
- WRNIP1 (WRN helicase interacting protein 1): involved in, IDA PMID:15670210; IBA
- RRM1 (ribonucleotide reductase catalytic subunit M1): involved in, NAS PMID:10716435; IDA PMID:12615712
- WRN (WRN RecQ like helicase): involved in, IDA PMID:17563354
- POLD1 (DNA polymerase delta 1, catalytic subunit): involved in, IMP PMID:1730053; IDA PMID:24191025; IDA PMID:3335506
- RRM2B (ribonucleotide reductase regulatory TP53 inducible subunit M2B): involved in, NAS PMID:10716435; IDA PMID:11719458; IDA PMID:12615712
- POLE (DNA polymerase epsilon, catalytic subunit): involved in, IMP PMID:1730053
- RFC3 (replication factor C subunit 3): involved in, TAS PMID:9488738
- POLD3 (DNA polymerase delta 3, accessory subunit): involved in, NAS PMID:7910606
- HROB (homologous recombination factor with OB-fold): involved in, IMP PMID:31467087
- RRM2 (ribonucleotide reductase regulatory subunit M2): involved in, IDA PMID:12615712
- CDKN2D (cyclin dependent kinase inhibitor 2D): involved in, IMP PMID:15750620
- SIRT1 (sirtuin 1): involved in, ISS; IEA
- POLD4 (DNA polymerase delta 4, accessory subunit): involved in, IEA; IBA
- POLA1 (DNA polymerase alpha 1, catalytic subunit): involved in, IMP PMID:11470886; IBA

Complexes and other annotated entities (1):
- Ribonucleoside-diphosphate reductase RR1 complex, RRM2B variant: involved in, NAS PMID:10716435

Further genes annotated to more specific terms (2):
- SYCP1 (synaptonemal complex protein 1)
- SPATA22 (spermatogenesis associated 22)

GO term: DNA synthesis involved in DNA repair
Synthesis of DNA that proceeds from the broken 3' single-strand DNA end and uses the homologous intact duplex as the template.
Identifier: GO:0000731
Parent terms: is a DNA biosynthetic process; part of DNA repair
Child terms with annotated genes: meiotic DNA repair synthesis (2); DNA synthesis involved in UV-damage excision repair (1)
